Organism: Homo sapiens
Source: miEAA, miRTarBase mature

microRNAs (1):
- hsa-miR-335-5p

microRNA set: KRT72
